# GTDC1

Organism: Homo sapiens
Source: miEAA, miRTarBase mature

microRNAs (62):
hsa-miR-6778-3p, hsa-miR-3163, hsa-miR-1343-3p, hsa-miR-4667-3p, hsa-miR-125b-2-3p, hsa-miR-6747-3p, hsa-miR-660-3p, hsa-miR-3691-3p, hsa-miR-603, hsa-miR-4287, hsa-miR-4722-3p, hsa-miR-29c-3p, hsa-miR-3606-3p, hsa-miR-3127-3p, hsa-miR-6727-3p, hsa-miR-4469, hsa-miR-8485, hsa-miR-513c-3p, hsa-miR-210-3p, hsa-miR-188-5p, hsa-miR-211-5p, hsa-miR-6826-3p, hsa-miR-1305, hsa-miR-1470, hsa-miR-29a-3p,
hsa-miR-4279, hsa-miR-6852-5p, hsa-miR-15b-3p, hsa-miR-4778-5p, hsa-miR-2681-3p, hsa-miR-4282, hsa-miR-6756-3p, hsa-miR-204-5p, hsa-miR-642a-5p, hsa-miR-6742-3p, hsa-miR-101-5p, hsa-miR-6832-3p, hsa-miR-6783-3p, hsa-miR-6866-3p, hsa-miR-5580-3p, hsa-miR-6793-3p, hsa-miR-6716-5p, hsa-miR-4310, hsa-miR-155-3p, hsa-miR-7856-5p, hsa-miR-2355-5p, hsa-miR-29b-3p, hsa-miR-6795-3p, hsa-miR-335-3p, hsa-miR-7157-5p,
hsa-miR-23a-5p, hsa-miR-8064, hsa-miR-483-3p, hsa-miR-1976, hsa-miR-513a-3p, hsa-miR-122-3p, hsa-miR-4685-3p, hsa-miR-3667-3p, hsa-miR-939-3p, hsa-miR-1257, hsa-miR-6887-3p, hsa-miR-23b-5p
